ATP:ADP adenylyltransferase activity
Saccharomyces cerevisiae S288C, Gene Ontology annotations

Catalysis of the reaction: ADP + ATP = phosphate + P(1),P(4)-bis(5'-adenosyl)tetraphosphate.

Identifier: GO:0003877
Parent terms: is a adenylyltransferase activity
Aspect: molecular function
Evidence codes: EXP inferred from experiment; IEA electronic annotation

Genes annotated directly (2):
- APA2 (bifunctional AP-4-A phosphorylase/ADP sulfurylase): enables, EXP PMID:2174863; EXP PMID:2556364; EXP PMID:2982863; IEA
- APA1 (bifunctional AP-4-A phosphorylase/ADP sulfurylase): enables, EXP PMID:2174863; EXP PMID:2556364; EXP PMID:2982863; IEA
